microRNA set: regulation of neuron differentiation (GO:0045664)
Species: Mus musculus
Database: miEAA, GO Annotations indirect mature

microRNAs (131):
- mmu-let-7d-5p
- mmu-miR-101a-3p
- mmu-miR-103-3p
- mmu-miR-106a-5p
- mmu-miR-106b-5p
- mmu-miR-1187
- mmu-miR-1195
- mmu-miR-1198-5p
- mmu-miR-124-3p
- mmu-miR-124-5p
- mmu-miR-1264-3p
- mmu-miR-128-3p
- mmu-miR-129-5p
- mmu-miR-130a-3p
- mmu-miR-130b-3p
- mmu-miR-136-5p
- mmu-miR-137-3p
- mmu-miR-143-3p
- mmu-miR-146a-5p
- mmu-miR-148a-3p
- mmu-miR-149-5p
- mmu-miR-15a-5p
- mmu-miR-15b-5p
- mmu-miR-16-5p
- mmu-miR-17-5p
- mmu-miR-181a-5p
- mmu-miR-1907
- mmu-miR-190a-5p
- mmu-miR-1941-3p
- mmu-miR-1955-3p
- mmu-miR-1958
- mmu-miR-195a-5p
- mmu-miR-19a-3p
- mmu-miR-19b-3p
- mmu-miR-1a-3p
- mmu-miR-200c-3p
- mmu-miR-203-3p
- mmu-miR-206-3p
- mmu-miR-20a-5p
- mmu-miR-20b-5p
- mmu-miR-219a-5p
- mmu-miR-223-3p
- mmu-miR-23b-3p
- mmu-miR-24-3p
- mmu-miR-290a-5p
- mmu-miR-291a-3p
- mmu-miR-291b-3p
- mmu-miR-292a-5p
- mmu-miR-294-5p
- mmu-miR-295-5p
- mmu-miR-297b-3p
- mmu-miR-301a-3p
- mmu-miR-301b-3p
- mmu-miR-3061-3p
- mmu-miR-3082-5p
- mmu-miR-3089-5p
- mmu-miR-3093-5p
- mmu-miR-30a-5p
- mmu-miR-30b-5p
- mmu-miR-30d-5p
- mmu-miR-30e-5p
- mmu-miR-3100-3p
- mmu-miR-3102-3p
- mmu-miR-322-5p
- mmu-miR-324-3p
- mmu-miR-329-3p
- mmu-miR-340-5p
- mmu-miR-344d-3p
- mmu-miR-344e-3p
- mmu-miR-3473d
- mmu-miR-34a-5p
- mmu-miR-34b-5p
- mmu-miR-34c-5p
- mmu-miR-3572-3p
- mmu-miR-362-3p
- mmu-miR-362-5p
- mmu-miR-374b-5p
- mmu-miR-376c-3p
- mmu-miR-381-3p
- mmu-miR-410-3p
- mmu-miR-425-5p
- mmu-miR-449a-5p
- mmu-miR-449b
- mmu-miR-449c-5p
- mmu-miR-452-5p
- mmu-miR-466a-3p
- mmu-miR-466a-5p
- mmu-miR-466d-3p
- mmu-miR-466d-5p
- mmu-miR-466e-3p
- mmu-miR-466e-5p
- mmu-miR-466f-3p
- mmu-miR-466i-3p
- mmu-miR-466i-5p
- mmu-miR-466k
- mmu-miR-466l-3p
- mmu-miR-466l-5p
- mmu-miR-466m-3p
- mmu-miR-466o-3p
- mmu-miR-466p-5p
- mmu-miR-466q
- mmu-miR-467f
- mmu-miR-467g
- mmu-miR-494-3p
- mmu-miR-495-3p
- mmu-miR-497a-5p
- mmu-miR-5101
- mmu-miR-511-3p
- mmu-miR-511-5p
- mmu-miR-5126
- mmu-miR-539-5p
- mmu-miR-541-5p
- mmu-miR-542-3p
- mmu-miR-665-3p
- mmu-miR-669f-3p
- mmu-miR-669n
- mmu-miR-674-5p
- mmu-miR-721
- mmu-miR-741-3p
- mmu-miR-743a-3p
- mmu-miR-743b-3p
- mmu-miR-758-3p
- mmu-miR-759
- mmu-miR-7a-5p
- mmu-miR-7b-5p
- mmu-miR-804
- mmu-miR-875-3p
- mmu-miR-876-5p
- mmu-miR-883b-5p
- mmu-miR-9-5p
- mmu-miR-93-5p
